L-tyrosine:2-oxoglutarate transaminase activity
Schizosaccharomyces pombe, Gene Ontology annotations

Catalysis of the reaction: L-tyrosine + 2-oxoglutarate = 3-(4-hydroxyphenyl)pyruvate + L-glutamate.

Identifier: GO:0004838
Synonyms: L-tyrosine-2-oxoglutarate transaminase activity; L-tyrosine:2-oxoglutarate aminotransferase activity
Parent terms: is a aromatic-amino-acid:2-oxoglutarate transaminase activity
Aspect: molecular function
Evidence codes: NAS non-traceable author statement

Genes annotated directly (1):
- SPOM_SPAC56E4.03 (aromatic aminotransferase): enables, NAS
